GO term: dendrite terminus
Species: Rattus norvegicus
Database: Gene Ontology annotations
Description: A structure at the distal end of a dendrite adapted to carry out a specific function, e.g. dendriole.
Identifier: GO:0044292
Synonyms: dendrite terminal; terminal specialization of a dendrite
Parent terms: is a cellular anatomical structure; part of dendrite
Child terms with annotated genes: dendriole (3); dendritic growth cone (12); dendritic knob (5)
Aspect: cellular component
Evidence codes: IBA biological aspect of ancestor; IDA direct assay; IEA electronic annotation; ISO sequence orthology

Genes annotated directly (9):
- Rgs7 (regulator of G-protein signaling 7): located in, ISO
- Rgs11 (regulator of G-protein signaling 11): located in, ISO
- Gpr179 (G protein-coupled receptor 179): is active in, ISO | located in, ISO
- Drd4 (dopamine receptor D4): located in, IDA PMID:11902112
- Slc32a1 (solute carrier family 32 member 1): is active in, IBA | located in, IEA; ISO
- Ift20 (intraflagellar transport 20): located in, IEA; ISO
- Ift52 (intraflagellar transport 52): located in, ISO
- Grk3 (G protein-coupled receptor kinase 3): located in, IDA PMID:16374707
- Ift57 (intraflagellar transport 57): located in, IEA; ISO

Further genes annotated to more specific terms (20):
Adcy3, Calb2, Cobl, Cyfip1, Grm1, Gucy1b2, Hsp90aa1, Hsp90ab1, L1cam, Lrrc15, Map2, Mapk8ip1, Omp, Ptch1, Rtn4, Smo, Src, Taok2, Trpc2, Xndc1n
